# regulation of Golgi organization

Organism: Drosophila melanogaster
Source: Gene Ontology annotations
Aspect: biological process
Evidence codes: IBA biological aspect of ancestor; IMP mutant phenotype

Any process that modulates the frequency, rate or extent of Golgi organization.

Genes annotated directly (2):
- Asap (ArfGAP with SH3 domain, ankyrin repeat and PH domain): involved in, IMP PMID:27535433
- cnn (centrosomin): involved in, IBA

Identifier: GO:1903358
Synonyms: regulation of Golgi organisation
Parent terms: is a regulation of organelle organization
Regulates: regulates Golgi organization
